# Global developmental delay-recurrent infections-facial dysmorphism syndrome

Organism: Homo sapiens
Source: Orphanet rare diseases and associated genes

Associated genes (1):
- ANKRD17 (ankyrin repeat domain 17): disease-causing germline mutation(s), PMID:33909992

Identifier: ORPHA:717823
Parent terms: is a Multiple congenital anomalies/dysmorphic syndrome-intellectual disability; is a Genetic multiple congenital anomalies/dysmorphic syndrome-intellectual disability
